Ceacam20
Mus musculus, miEAA, miRTarBase mature

microRNAs (4):
- mmu-miR-297c-5p
- mmu-miR-297b-5p
- mmu-miR-686
- mmu-miR-297a-5p
